# xylose binding

Organism: Mus musculus
Source: Gene Ontology annotations
Aspect: molecular function
Evidence codes: ISO sequence orthology

Binding to the D- or L-enantiomer of xylose.

Genes annotated directly (1):
- Slc2a3 (solute carrier family 2 (facilitated glucose transporter), member 3): enables, ISO

Identifier: GO:0033222
Parent terms: is a monosaccharide binding
